Organism: Mus musculus
Source: miEAA, miRWalk GO mature

microRNAs (64):
mmu-miR-758-3p, mmu-miR-33-5p, mmu-miR-199a-3p, mmu-mir-137, mmu-miR-101a-3p, mmu-miR-101b-3p, mmu-miR-26a-5p, mmu-miR-448-3p, mmu-miR-298-5p, mmu-miR-34b-5p, mmu-miR-30c-5p, mmu-miR-340-5p, mmu-miR-130a-3p, mmu-miR-27b-3p, mmu-miR-124-3p, mmu-miR-18a-5p, mmu-miR-216a-5p, mmu-miR-221-3p, mmu-miR-9-5p, mmu-miR-141-3p, mmu-miR-190a-5p, mmu-miR-301b-3p, mmu-miR-20a-5p, mmu-miR-126a-5p, mmu-miR-16-5p,
mmu-miR-7b-5p, mmu-miR-27a-3p, mmu-miR-1a-3p, mmu-miR-324-5p, mmu-miR-29a-3p, mmu-miR-126a-3p, mmu-miR-122-5p, mmu-miR-425-5p, mmu-miR-21a-5p, mmu-miR-106b-5p, mmu-miR-19a-3p, mmu-miR-297a-5p, mmu-miR-17-5p, mmu-miR-541-5p, mmu-miR-125b-5p, mmu-miR-29b-3p, mmu-miR-155-5p, mmu-miR-466h-5p, mmu-miR-15a-5p, mmu-miR-362-5p, mmu-miR-30e-5p, mmu-miR-199a-5p, mmu-miR-24-3p, mmu-miR-136-5p, mmu-miR-324-3p,
mmu-let-7b-5p, mmu-miR-133a-3p, mmu-miR-206-3p, mmu-miR-326-3p, mmu-miR-19b-3p, mmu-miR-451a, mmu-miR-205-5p, mmu-miR-135a-5p, mmu-miR-103-3p, mmu-miR-145a-5p, mmu-miR-149-5p, mmu-miR-223-3p, mmu-miR-10a-5p, mmu-miR-181a-5p

microRNA set: GO0043231 intracellular membrane bounded organelle
